Organism: Danio rerio
Source: Gene Ontology annotations
Aspect: biological process
Evidence codes: IBA biological aspect of ancestor; IEA electronic annotation; ISS sequence or structural similarity

Genes annotated directly (3):
- nsun3 (NOP2/Sun RNA methyltransferase 3): involved in, ISS
- lrpprc (leucine-rich pentatricopeptide repeat containing): involved in, IBA
- taco1 (translational activator of mitochondrially encoded cytochrome c oxidase I): involved in, IEA

Further genes annotated to more specific terms (3):
- uqcc2 (ubiquinol-cytochrome c reductase complex assembly factor 2)
- coa3a (cytochrome C oxidase assembly factor 3a)
- trub2 (TruB pseudouridine (psi) synthase family member 2)

GO term: regulation of mitochondrial translation
Any process that modulates the frequency, rate or extent of the chemical reactions and pathways resulting in the formation of proteins by the translation of mRNA in a mitochondrion.
Identifier: GO:0070129
Synonyms: regulation of mitochondrial protein anabolism; regulation of mitochondrial protein biosynthesis; regulation of mitochondrial protein formation; regulation of mitochondrial protein synthesis
Parent terms: is a regulation of translation; is a regulation of mitochondrial gene expression
Regulates: regulates mitochondrial translation
Child terms with annotated genes: positive regulation of mitochondrial translation (3)
